Organism: Homo sapiens
Source: Harmonizome dataset GeneSigDB Published Gene Signatures
Set type: PubMedID
Association: gene-PubMedID associations by PubMedID of publication reporting gene signature
Measurement: association by data aggregation

Genes (35):
- APH1B (aph-1B gamma-secretase subunit)
- ATAD2 (ATPase family AAA domain containing 2)
- ATOSA (atos homolog A)
- AURKA (aurora kinase A)
- BTG2 (BTG anti-proliferation factor 2)
- CCNA2 (cyclin A2)
- CCND1 (cyclin D1)
- CDC25B (cell division cycle 25B)
- CDC25C (cell division cycle 25C)
- CENPF (centromere protein F)
- CEP55 (centrosomal protein 55)
- CKS1B (CDC28 protein kinase regulatory subunit 1B)
- DDB2 (damage specific DNA binding protein 2)
- FAM174A (family with sequence similarity 174 member A)
- FNBP1 (formin binding protein 1)
- FOXM1 (forkhead box M1)
- GASK1B (golgi associated kinase 1B)
- GATA3 (GATA binding protein 3)
- KIF23 (kinesin family member 23)
- MAD2L1 (mitotic arrest deficient 2 like 1)
- MCM3 (minichromosome maintenance complex component 3)
- MIS18A (MIS18 kinetochore protein A)
- NEO1 (neogenin 1)
- NPEPPS (aminopeptidase puromycin sensitive)
- NUDT1 (nudix hydrolase 1)
- POLD1 (DNA polymerase delta 1, catalytic subunit)
- PREP (prolyl endopeptidase)
- PTTG1 (PTTG1 regulator of sister chromatid separation, securin)
- RERG (RAS like estrogen regulated growth inhibitor)
- RNF103 (ring finger protein 103)
- SLC39A6 (solute carrier family 39 member 6)
- TAP1 (transporter 1, ATP binding cassette subfamily B member)
- TC2N (tandem C2 domains, nuclear)
- TCEAL1 (transcription elongation factor A like 1)
- TOP2A (DNA topoisomerase II alpha)

Set: 17150101-Figure5b
Study: PMID:17150101
Link: http://genesigdb.org/genesigdb/signaturedetail.jsp?signatureId=17150101-Figure5b
